Organism: Homo sapiens
Source: ChEA3 tissue library, heart
Content: genes co-expressed with the factor in samples of this tissue

Co-expressed genes (300):
PDCL2, SLC25A3P1, CYP2A13, MAGEA9, RP11-77P16.1, C2orf78, SPMIP9, HSPD1P8, SAR1AP1, TUBB8P6, DMRTB1, NKX2-4, TGIF1P1, OR5H8, SHC1P1, SEPTIN7P8, RP11-547M24.1, BHLHE23, SDC4P, RP11-30K9.7, DGAT2L7P, MSX2P1, GNAI2P1, KLF18, VDAC1P3,
HS3ST6, TEX13B, CFL1P4, CNN2P10, AC004920.2, RP11-672L10.5, GAB4, RHBDF1P1, RANP5, NUS1P4, BTF3P7, GLT6D1, PKMP4, CYCSP42, RPLP0P11, MRPL2P1, PABPC1L2B, PRSS41, RP11-98L5.4, CRISP2, TECRP2, CRYGFP, MAGEB2, UBBP3, ATP6V1E1P1,
RIT2, GPR149, PRDM13, CACNG5, RP11-358N4.3, SPATA31A3, RPL36AP53, B3GAT3P1, EVPLL, FCF1P6, HLA-DPA3, FAM90A28P, EIF1P4, RP5-1155K23.4, RPS15AP9, RP11-640N20.9, RPL7AP38, RPL17P11, ACTL6B, MMD2, FAM90A27P, RP1-146I3.1, VSTM2B, HTR6, GSC2,
TUBB4BP7, RP11-344L21.1, PRR13P4, SKA2P1, SNRPGP8, RP11-356M20.1, CKS1BP5, SPATA31A5, RPL7P5, RP11-164C12.1, TRIM15, PRSS33, RP11-669B18.1, RPL21P13, NUCLEOLINP2, SPATA31A6, AC005229.5, CCT5P2, VN1R51P, XXBAC-B476C20.10, SUMO1P1, TUBB4BP3, AC079305.5, RP11-467N20.7, PCDH8P1,
RP11-810H18.1, TUBB8P9, ATP5MC1P7, RP6-29D12.3, LIN28AP1, CTD-2538A21.1, RP1-225L15.1, RP11-575M4.1, YY1P2, RP11-329A14.2, CLPSL1, RP11-392E22.3, RP1-15D7.1, ACTR3P3, RPL13P, RPS4XP19, CST13P, RP13-75G22.1, DYNLL1P3, PABPC1P10, RP11-361A23.3, RP11-815J4.5, SIGLEC20P, RP11-112N19.2, VDAC1P13,
RP11-521D12.4, AC079807.1, RP11-322A17.1, BLOC1S2P1, RP1-37N7.5, PNMA5, RP11-451J24.1, OTOP2, SPATA31A1, RP11-807H22.5, CTD-2643K12.1, RP11-758G22.1, HNRNPCP10, TMBIM7P, MAGEB16, RP11-393K19.1, EIF4EP5, ATP5MC1P6, KRT8P30, ANP32BP3, RPSAP57, CT47A7, CTD-2571E19.3, HELT, HNRNPA1P18,
PRELID3BP1, MARK2P14, CYCSP48, NECAP1P1, NCR2, PRPF38AP1, CLPSL2, RP11-609L3.1, ERAS, ETV3L, CTC-518B2.8, RP11-553L6.3, RP11-272G22.2, RP1-85D24.2, CTA-714B7.4, RAD23BP2, RPS8P6, VTI1BP3, RP11-390F4.2, RP11-400K9.2, SNRPCP15, FOXR1, CRYGEP, BASP1P1, HSBP1P2,
KHDC3L, RP11-804M7.2, NANOGP2, RP11-40H20.5, EEF1A1P41, ASS1P6, AC073310.4, SETP1, TERF1P3, NPM1P52, RP11-158N24.1, RPS7P6, AC104308.2, GPR139, AC027124.2, CTB-14A14.2, CTD-2282P23.1, AC002069.5, LHX3, RP11-267D19.2, FTLP12, RBPJL, AP000593.5, FARSBP1, OR52N2,
ATP5MC2P1, NGB, AC010095.6, RPSAP59, RP11-369J21.11, RP1-144C9.2, BCRP9, NEK4P2, TERF1P1, RP11-497K15.1, RPL31P41, RP11-168P6.2, RP4-724P12.1, UBE2CP4, RPL36AP6, RPL37P3, VTA1P2, PFN3, RPL7AP73, CHCHD2P7, PKP4P1, ARL6IP1P1, NANOGP9, RP11-958J22.2, CTD-2122P11.1,
RP5-1100H13.3, CRIPTOP2, AC017079.3, RP1-136J15.5, RP11-471J7.1, CDV3P1, HMGB3P11, LUZP4, AP000351.13, PHB1P10, HMGA1P7, ASS1P9, AHCYP3, DNM1P24, RP11-29O6.2, RPL18P11, TRBJ2-6, NYX, VSX2, ENSAP1, RP11-11A9.2, RP11-74K11.1, RP11-316M21.9, STMN1P2, CH17-38B12.4,
TRAJ22, BARHL2, RP5-1158E12.2, LA16C-60G3.7, RP11-396C23.3, RP1-73A14.1, RP11-321E2.13, RP11-164N20.2, MYCLP1, GAPDHP26, UBE2WP1, RP4-595K12.2, CRYGD, LL0XNC01-220B11.1, SLC25A5P8, UNC93B2, PFN1P9, HSPE1P7, HMGB3P27, LY6G6D, AC096582.8, AC098614.3, NUTF2P7, RP5-1128N12.2, SEPHS1P7,
RPL17P3, RP11-343B22.2, RP4-580O19.2, AC017080.1, RP11-88I21.1, HPRT1P3, RP4-560B9.4, VN1R46P, FABP5P12, ARL2BPP2, RP11-415I12.1, CTC-458A3.1, RPSAP23, CTD-2347I17.1, RP11-440K22.1, NEFHP1, RPL31P1, SLC25A5P6, RP11-452K20.1, RP11-313I2.7, RP11-265G8.3, RP11-313E4.1, RP11-298C3.2, COPS5P1, POU5F1P2

Transcription factor: BHLHA9 (basic helix-loop-helix family member a9)
